microRNA: hsa-miR-4786-5p
Species: Homo sapiens
Database: DIANA-TarBase v9

Targets supported by HITS-CLIP (37):
- YTHDF1 (YTH N6-methyladenosine RNA binding protein F1)
- DAPK3 (death associated protein kinase 3)
- SCAMP1 (secretory carrier membrane protein 1)
- ZNF281 (zinc finger protein 281)
- KMT2A (lysine methyltransferase 2A)
- KIF1B (kinesin family member 1B)
- ANKRD46 (ankyrin repeat domain 46)
- ARHGAP11A-SCG5 (ARHGAP11A-SCG5 readthrough)
- LRIG2 (leucine rich repeats and immunoglobulin like domains 2)
- DAPK1 (death associated protein kinase 1)
- RNF11 (ring finger protein 11)
- NELFE (negative elongation factor complex member E)
- CHST10 (carbohydrate sulfotransferase 10)
- SNRPB (small nuclear ribonucleoprotein polypeptides B and B1)
- MARCKSL1 (MARCKS like 1)
- ANK2 (ankyrin 2)
- HSPA8 (heat shock protein family A (Hsp70) member 8)
- NT5DC1 (5'-nucleotidase domain containing 1)
- BIRC6 (baculoviral IAP repeat containing 6)
- HSPA12A (heat shock protein family A (Hsp70) member 12A)
- TTYH3 (tweety family member 3)
- ZC3H13 (zinc finger CCCH-type containing 13)
- BMPR2 (bone morphogenetic protein receptor type 2)
- PHACTR3 (phosphatase and actin regulator 3)
- ARHGAP11A (Rho GTPase activating protein 11A)
- WDR18 (WD repeat domain 18)
- MIDN (midnolin)
- ITCH (itchy E3 ubiquitin protein ligase)
- SLC25A39 (solute carrier family 25 member 39)
- SAMD4A (sterile alpha motif domain containing 4A)
- MAFB (MAF bZIP transcription factor B)
- MMP16 (matrix metallopeptidase 16)
- ARID3A (AT-rich interaction domain 3A)
- ENAH (ENAH actin regulator)
- TSN (translin)
- ENSG00000255330
- KIAA0408 (KIAA0408)

Targets supported by PAR-CLIP (40):
RPL11 SMAD2 EIF4A1 NUCLEOLIN CTC1 EDARADD ANKRD33B EIF4A2 FKBP1A BAZ2A HSP90B1 CBFB MRFAP1 LAP3 BCL3 TMEM127 H4C3 LCK UGCG YWHAB ZNF395 BACH2 CCDC117 U2AF2 AP1G1
POMK ARL3 MAGOH RNF167 GOT2 LTAP1 RNF38 MED26 SMAD4 CS PHB2 RNPS1 CBX3 AGO2 TRAPPC4
